Organism: Rattus norvegicus
Source: Gene Ontology annotations
Aspect: molecular function
Evidence codes: IEA electronic annotation; ISO sequence orthology; TAS traceable author statement

Genes annotated directly (1):
- Slc12a2 (solute carrier family 12 member 2): enables, TAS PMID:10393355; IEA; ISO

Genes annotated directly: enables, IEA (8):
- Slc12a1 (solute carrier family 12 member 1)
- Slc12a3 (solute carrier family 12 member 3)
- Slc12a4 (solute carrier family 12 member 4)
- Slc12a5 (solute carrier family 12 member 5)
- Slc12a6 (solute carrier family 12, member 6)
- Slc12a7 (solute carrier family 12 member 7)
- Slc12a8 (solute carrier family 12, member 8)
- Slc12a9 (solute carrier family 12, member 9)

Further genes annotated to more specific terms (14):
- Slc18a1 (solute carrier family 18 member A1)
- Slc18a2 (solute carrier family 18 member A2)
- Slc22a1 (solute carrier family 22 member 1)
- Slc22a3 (solute carrier family 22 member 3)
- Slc6a1 (solute carrier family 6 member 1)
- Slc6a11 (solute carrier family 6 member 11)
- Slc6a12 (solute carrier family 6 member 12)
- Slc6a13 (solute carrier family 6 member 13)
- Slc6a18 (solute carrier family 6 member 18)
- Slc6a2 (solute carrier family 6 member 2)
- Slc6a3 (solute carrier family 6 member 3)
- Slc6a4 (solute carrier family 6 member 4)
- Slc6a6 (solute carrier family 6 member 6)
- Slc6a8 (solute carrier family 6 member 8)

GO term: chloride:monoatomic cation symporter activity
Enables the transfer of a solute or solutes from one side of a membrane to the other according to the reaction: cation(out) + Cl-(out) = cation(in) + Cl-(in).
Identifier: GO:0015377
Parent terms: is a chloride transmembrane transporter activity; is a monoatomic anion:monoatomic cation symporter activity
Child terms with annotated genes: sodium:chloride symporter activity (17); potassium:chloride symporter activity (9)
